PABPC4
Homo sapiens, Enrichr library huMAP

Set type: proteins that physically interact with the named protein or belong to its complex
Resource: http://proteincomplexes.org/

Genes (18):
- DDX21 (DExD-box helicase 21)
- DHX30 (DExH-box helicase 30)
- DKC1 (dyskerin pseudouridine synthase 1)
- FTSJ3 (FtsJ RNA 2'-O-methyltransferase 3)
- GTPBP4 (GTP binding protein 4)
- GZF1 (GDNF inducible zinc finger protein 1)
- IGF2BP3 (insulin like growth factor 2 mRNA binding protein 3)
- LARP1 (La ribonucleoprotein 1, translational regulator)
- LARP7 (La ribonucleoprotein 7, transcriptional regulator)
- MOV10 (Mov10 RNA helicase)
- MYBBP1A (MYB binding protein 1a)
- RPS5 (ribosomal protein S5)
- SF3B2 (splicing factor 3b subunit 2)
- STAU2 (staufen double-stranded RNA binding protein 2)
- UPF1 (UPF1 RNA helicase and ATPase)
- ZCCHC3 (zinc finger CCHC-type containing 3)
- ZCRB1 (zinc finger CCHC-type and RNA binding motif containing 1)
- ZNF771 (zinc finger protein 771)
